abnormal circadian rhythm
Drosophila melanogaster, FlyBase phenotype annotations (phenotypic class, or the anatomical structure affected)

Phenotype that is any abnormality in circadian rhythm (GO:0007623). 'circadian rhythm' is defined as: 'Any biological process in an organism that recurs with a regularity of approximately 24 hours.'

Identifier: FBcv:0000394
Synonyms: circadian rhythm defective
Parent terms: is a phenotype
Child terms with annotated genes: abnormal circadian behavior (107)
Aspect: phenotypic class

Genes whose perturbation gives this phenotype (63):
- Alk (Anaplastic lymphoma kinase): Alk<MB06458> (female) PMID:33274675
- alph (alphabet): alph<MB01683> PMID:33274675
- AstC (Allatostatin C): AstC<1> (oogenesis) PMID:33479181
- Bx (Beadex): Bx<mut2-miR-263b> (adult stage) PMID:31426557; Bx<mut1-miR-263b> (adult stage) PMID:31426557; Bx<hdpR26> (adult stage) PMID:31426557
- Ca-alpha1T (Ca[2+]-channel protein alpha[[1]] subunit T): Ca-α1T<Gal4> (adult stage) PMID:26647714
- cac (cacophony): cac<H18> (adult stage) PMID:34015490
- cert (ceramide transfer protein): cert<Δ1> (adult stage) PMID:36713590
- CG10089 (uncharacterized protein): CG10089<MB09633> (male) PMID:33274675
- CG42540 (uncharacterized protein): CG42540<MB01413> PMID:33274675
- CG4577 (uncharacterized protein): Spar<ΔExon1> (adult stage) PMID:38904987
- CG6034 (uncharacterized protein): CG6034<MB09887> PMID:33274675
- CG8768 (uncharacterized protein): CG8768<MB06845> PMID:33274675
- Cipc (Clock interacting protein circadian): Cipc<Δ11> (adult stage) PMID:34331859; Cipc<Δ22> (adult stage) PMID:34331859; Cipc<Δ64> (adult stage) PMID:34331859
- CkIIbeta (Casein kinase II beta subunit): CkIIβ<mbuΔA6-1> PMID:12563262; CkIIβ<mbuΔA20-1L> PMID:12563262; CkIIβ<And>; 4 more
- Clk (Clock): Clk<out> (adult stage) PMID:37531254; Clk<ar> (adult stage) PMID:27489346; Clk<out> (adult stage) PMID:27489346; 4 more
- CoRest (CoRest): CoRest<MI08173> (adult stage, dominant) PMID:38981515; CoRest<EY14216> (adult stage, dominant) PMID:38981515
- Cpes (Ceramide phosphoethanolamine synthase): Cpes<1> (adult stage) PMID:36713590
- CRMP (Collapsin Response Mediator Protein): Crmp<supK1> (adult stage) PMID:33856646
- cry (cryptochrome): cry<m> PMID:15178801; cry<01> (adult stage) PMID:31659046; cry<01> (adult stage) PMID:28489826; 9 more
- cwo (clockwork orange): cwo<f05073> (adult stage) PMID:34331859; cwo<B9> (adult stage, recessive) PMID:18375860; cwo<PB9> (adult stage, recessive) PMID:18375860
- cyc (cycle): cyc<01> PMID:15084278
- DAT (Dopamine transporter): DAT<fmn> PMID:16093388
- dco (discs overgrown): dco<L> (adult stage) PMID:35139068; dco<VIII> PMID:9674431; dco<L> (semidominant) PMID:9674430; 10 more
- disco (disconnected): disco<1> PMID:9530835; disco<2> PMID:1740100; disco<1656> PMID:1740100
- E(z) (Enhancer of zeste): E(z)<63> (adult stage, dominant) PMID:38981515
- Gat (GABA transporter): Gat<33-1> (adult stage) PMID:35303417
- inc (insomniac): inc<unspecified> PMID:22196332
- kairos (kairos): kairos<MB02356> PMID:33274675
- Kdm2 (Lysine demethylase 2): Kdm2<2> (adult stage) PMID:30233643; Kdm2<1> (adult stage) PMID:30233643
- Kdm4A (Lysine demethylase 4A): Kdm4A<KO> (adult stage, dominant) PMID:38981515
- klg (klingon): klg<MB05977> PMID:33274675
- Lar (Leukocyte-antigen-related-like): Lar<MB06400> PMID:33274675
- LKRSDH (Lysine ketoglutarate reductase/saccharopine dehydrogenase): Lkrsdh<MB01942> (adult stage, progressive) PMID:38637528
- Lztr1 (Leucine zipper like transcription regulator 1): Lztr1<MB12128> (adult stage) PMID:32339168
- mir-263b (mir-263b stem loop): mir-263b<Δ> (adult stage) PMID:31426557
- mir-276b (mir-276b stem loop): mir-276b<KO> (adult stage) PMID:33131172
- Ncc69 (sodium chloride cotransporter 69): Ncc69<r2> (adult stage, recessive) PMID:35303418
- norpA (no receptor potential A): norpA<P24>; norpA<P41> PMID:10839367
- Nos (Nitric oxide synthase): Nos<ΔN-ter> (adult stage) PMID:32598344
- nSMase (neutral sphingomyelinase): nSMase<1> (adult stage) PMID:36713590
- p38b (p38b MAP kinase): p38b<Δ45> (progressive) PMID:25403440
- Pdf (Pigment-dispersing factor): Pdf<01> (adult stage) PMID:32619484; Pdf<01> PMID:19230663; Pdf<01> PMID:15356209
- Pdfr (Pigment-dispersing factor receptor): Pdfr<sc29> PMID:16242403; Pdfr<5304> PMID:19230663; Pdfr<5304> (adult stage) PMID:32619484; 2 more
- per (period): per<S589E>; per<s> (adult stage) PMID:33157022; per<01> (adult stage) PMID:34791182; 61 more
- Pka-C1 (Protein kinase, cAMP-dependent, catalytic subunit 1): Pka-C1<X4> (cold sensitive) PMID:9315649; Pka-C1<B10> PMID:9315649; Pka-C1<MB581> PMID:9315649; 1 more
- PRL-1 (PRL-1 phosphatase): PRL-1<LL07771> (adult stage, recessive) PMID:33157022
- Ptth (Prothoracicotropic hormone): Ptth<Delta> PMID:38442160
- Rh7 (Rhodopsin 7): Rh7<1> (adult stage) PMID:28489826
- Rnb (R and B): Rnb<f04616> (dominant) PMID:28592698; Rnb<f05400> (dominant) PMID:28592698
- robo1 (roundabout 1): robo1<BG01092> PMID:18215236
- sgg (shaggy): sgg<twkr> PMID:17360579; sgg<E6> PMID:17360579
- Shmt (Serine hydroxymethyl transferase): Shmt<KG08318> (adult stage, dominant) PMID:28380364
- sick (sickie): Nav<MB04779> PMID:33274675
- SIFa (SIFamide): SIFa<3> (adult stage, recessive) PMID:29590612; SIFa<2> (adult stage, recessive) PMID:29590612; SIFa<1> (adult stage, recessive) PMID:29590612
- slmb (supernumerary limbs): slmb<αTub84B.Tag:MYC> PMID:12442174
- slo (slowpoke): slo<4> PMID:12417656; slo<1> PMID:12417656
- sni (sniffer): sni<1> PMID:22227001
- so (sine oculis): so<1> PMID:12417651
- Sur-8 (Sur-8): Sur-8<EGFP> (adult stage) PMID:31710605
- tim (timeless): tim<PL> PMID:21734289; tim<rit> PMID:10330175; tim<SL> (semidominant) PMID:8938124; 16 more
- tinc (tincar): tinc<MB05904> PMID:33274675
- to (takeout): to<1> PMID:10892651
- vri (vrille): vri<Δ679> PMID:33364582

Further genes annotated to more specific terms (85):
Ir25a, dysc, Rheb, CCAP, Lk, qvr, Gart, mir-276a, TrissinR, psi3, Coq2, jet, path, para, hid, gwl, Kdm5, qsm, Hand, Fas2, mbm, timeout, Hr51, Pdp1, dnc,
tilB, Atpalpha, unc79, Vps35, Mul1, eya, Ih, pn, brp, MAN1, park, Hmgcr, CrebB, CCHa1, Lsm12a, Tbh, Acer, gl, Incenp, unc80, spz, tyf, rg, Fmr1, smid,
Nipped-B, jeb, Tdc2, Orco, Irk1, Dh44-R2, na, nocte, hop, e, Smn, Nf1, aln, slow, mir-279, Lkr, smet, Hsp83, Dh44-R1, mt:ATPase6, Pka-R2, Ube3a, Fer2, mir-210, CkIIalpha,
S6kII, TrpA1, Trissin, eys, Pink1, dlg1, psi2, Pka-C3, oc, Adar
